ZNF532 (zinc finger protein 532)
Homo sapiens, ChEA3 tissue library, colon

Content: genes co-expressed with the factor in samples of this tissue

Co-expressed genes (300):
RP11-382A20.3, DNAAF9, MPDZ, TTC28, TMOD2, RUNX1T1, AKT3, BCAT1, LAMA4, FEZ1, PREX2, GNB4, TCF4, SRGAP2C, RBMS2, QKI, NAV1, RIMKLB, FRMD4A, DCHS1, DZIP1, WASF3, SYT11, FGFR1, SCHIP1,
COLEC12, PCDHGB6, FBXL7, RUSC2, PBX3, TCF7L1, RASSF8, TSPYL5, FLRT2, WWTR1, P3H1, CFL2, LAMC1, MXRA7, SASH1, CLIP3, PNMA8A, FAT4, MAP4, PCDHGA9, NRP2, DLC1, ARL10, CCBE1, MAP2,
HHIPL1, ARHGAP31, CCDC88A, DNAJB5, BACE1, DNAJC18, ZNF677, NAV2, CNTNAP1, POPDC1, CLIP1, COL8A1, PXDN, ZNF521, MEIS2, LRCH2, SAMD4A, TSPAN18, RP3-403A15.5, MTCL2, RBMS1, PCDHGB7, IL6ST, TIMP2, CALHM5,
DPYSL3, RGMA, DLG4, ITGA1, PYGO1, HYCC1, LIX1L, NACAD, SH3PXD2B, FERMT2, CPT1C, JCAD, LAYN, FILIP1L, PTPN14, PARVB, SDC3, CCDC50, GARRE1, ARMCX2, PALM2AKAP2, VIM, TFPI, PAPLN, CD99L2,
ABI2, MYH10, NALCN, STX2, RTL8B, PCDHGA4, LSAMP, MAST4, BMPR2, ARHGEF17, ATXN2, ARNT2, SESTD1, ATP10D, NRXN3, ZNF423, CLCN6, SPART, PBX1, KLHL5, NID1, KLF7, PTPRM, FIGN, ADAMTS7,
RAI14, NAP1L3, STARD8, LRRC55, ANKRD6, TENM4, THSD7A, PDGFC, ATP2B4, TEAD2, ULK2, PLA2G4C, C14orf132, AKAP6, CTIF, KATNAL1, NREP, ZEB1, PEA15, CEP170, HOOK3, MYEF2, SCN3B, MMP16, RASGRP3,
MSRB3, STARD9, WNK1, GLRB, ZNF618, PCDHGA12, PCDHB15, MSANTD3-TMEFF1, GRB10, KIRREL1, NUAK1, PALM, PXDC1, NLGN1, CRIM1, ZFP28, FMNL3, MTMR9, SHE, ERC1, DOCK4, NRP1, TLL1, RPS6KA2, PCDHGA11,
ANK2, ASAP1, MN1, SHROOM4, COL4A2, STOX2, ZNF542P, PRCP, NKIRAS2, SSH1, ADD2, NLGN4Y, DIPK2B, MCTP1, LHFPL6, CACNA2D1, SLC1A2, HEG1, BMERB1, MID2, MARK4, KIF3C, NAV3, MLLT11, NINL,
MCFD2, SORBS2, ZNF354C, RUFY3, CLMP, NFASC, EPHB1, SLC38A7, LRRC8C, CDH13, FGD5, TAL1, NCAM1, GALNT16, ELK3, PARVA, ASTN1, DPY19L3, CYB5R3, ATP8B2, TGFBR2, ART4, GJC1, TIMP3, ZNF609,
ITSN1, FLT1, EHD2, CDK17, HIF3A, TLCD3B, STOM, CAVIN2, RFTN2, AMOTL1, ANKRD50, PDPN, GPRC5B, NEXN, RBPMS, DDR2, RND2, SELENON, RYR3, DAB2, VGLL3, COL4A1, CC2D2A, RTL8C, CNTLN,
DENND5A, RNF115, FBXL2, PRKD1, POLK, CARD6, TIPE3, DSEL, PCDHB16, RASGRF2, RECK, GFRA1, LIMCH1, RP11-722G7.1, NXPE3, SLFN12, PTCHD4, SAMD14, PNMA2, F2R, LTBP1, PIEZO2, SEMA4C, LEPR, EDA2R,
HACD1, SRPX, EPB41L4A, LAMB2, HECW2, JAM3, AC013461.1, TMEM132B, PALMD, SNAP91, CNRIP1, CNN3, ZFHX4, SHISAL1, CEP68, TANC2, ARMCX1, GPM6B, GASK1B, CAV1, AR, ITGA5, GJA1, ABLIM3, GREB1
